Gene list: Opiate Addiction
Species: Homo sapiens
Database: Enrichr library DisGeNET
Set type: genes associated with a disease
Resource: https://www.disgenet.org

Genes (49):
- ABCB1 (ATP binding cassette subfamily B member 1)
- ANKK1 (ankyrin repeat and kinase domain containing 1)
- BMPER (BMP binding endothelial regulator)
- C9 (complement C9)
- CD163 (CD163 molecule)
- CD68 (CD68 molecule)
- CES1 (carboxylesterase 1)
- CHM (CHM Rab escort protein)
- CHRNA3 (cholinergic receptor nicotinic alpha 3 subunit)
- CNIH3 (cornichon family AMPA receptor auxiliary protein 3)
- COMT (catechol-O-methyltransferase)
- CRH (corticotropin releasing hormone)
- CRY1 (cryptochrome circadian regulator 1)
- CTDP1 (CTD phosphatase 1)
- DISC1 (DISC1 scaffold protein)
- DRD1 (dopamine receptor D1)
- DRD2 (dopamine receptor D2)
- DRD3 (dopamine receptor D3)
- DRD4 (dopamine receptor D4)
- DTNBP1 (dystrobrevin binding protein 1)
- FKBP5 (FKBP prolyl isomerase 5)
- GAL (galanin and GMAP prepropeptide)
- GRIN2A (glutamate ionotropic receptor NMDA type subunit 2A)
- GRIN2B (glutamate ionotropic receptor NMDA type subunit 2B)
- GRM6 (glutamate metabotropic receptor 6)
- GRM8 (glutamate metabotropic receptor 8)
- HTR3A (5-hydroxytryptamine receptor 3A)
- IL1B (interleukin 1 beta)
- MYOCD (myocardin)
- NAV3 (neuron navigator 3)
- NKAIN2 (sodium/potassium transporting ATPase interacting 2)
- NLN (neurolysin)
- NR4A2 (nuclear receptor subfamily 4 group A member 2)
- NRXN3 (neurexin 3)
- OPN4 (opsin 4)
- OPRD1 (opioid receptor delta 1)
- OPRK1 (opioid receptor kappa 1)
- OPRL1 (opioid related nociceptin receptor 1)
- OPRM1 (opioid receptor mu 1)
- OR2AG1 (olfactory receptor family 2 subfamily AG member 1)
- PARP9 (poly(ADP-ribose) polymerase family member 9)
- PDYN (prodynorphin)
- PENK (proenkephalin)
- POMC (proopiomelanocortin)
- PPP1R1B (protein phosphatase 1 regulatory inhibitor subunit 1B)
- SNCA (synuclein alpha)
- TFF3 (trefoil factor 3)
- TSNAX-DISC1 (TSNAX-DISC1 readthrough (NMD candidate))
- TTC9 (tetratricopeptide repeat domain 9)
